ACUGGCC
Gallus gallus, miEAA, miRBase Seed family mature

microRNAs (2):
gga-miR-193a-3p, gga-miR-193b-3p
